InterPro Predicted Protein Domain Annotations
Organism: Homo sapiens
Source: Harmonizome
Protein domains predicted for gene products based on sequence similarity to known domain signatures

## Ribonuclease 11
Genes: RNASE11

## Pre-mRNA cleavage complex II Clp1
Genes: CLP1, NOL9

## HAD-superfamily hydrolase,subfamily IIIA
Genes: PNKP

## PSP, proline-rich
Genes: SF3B2, ZCCHC8

## Keratin-associated protein 21-2
Genes: KRTAP21-2

## Angiotensin II receptor type 2
Genes: AGTR2

## cGMP-dependent kinase
Genes: PRKG1, PRKG2

## Polynucleotide kinase 3 phosphatase
Genes: PNKP

## Proliferating cell nuclear antigen, PCNA
Genes: PCNA

## Peptidase M20A, amidohydrolase, predicted
Genes: PM20D2

## mRNA (guanine-N(7))-methyltransferase domain
Genes: RNMT

## Peptidase S1A, coagulation factor VII/IX/X/C/Z
Genes: F10, F7, F9, PROC, PROZ

## Nuclear receptor ROR
Genes: RORA, RORC

## Molybdopterin biosynthesis MoaE
Genes: MOCS2

## Myogenic determination factor 5
Genes: MYF5, MYOD1

## Histone deacetylase interacting
Genes: SIN3A, SIN3B

## Sugar transporter SWEET1
Genes: SLC50A1

## Formiminotransferase subdomain
Genes: FTCD

## mRNA capping enzyme, bifunctional
Genes: RNGTT

## Type II pantothenate kinase
Genes: PANK1, PANK2, PANK3, PANK4

## Formylmethionine deformylase
Genes: PDF

## Ubiquitin E2 variant, N-terminal
Genes: TSG101, UEVLD

## Transmembrane protein adipocyte-associated 1
Genes: TPRA1

## Nucleolar complex protein 2
Genes: NOC2L

## Integrin beta-4 subunit
Genes: ITGB4

## Melanoma-associated antigen 10
Genes: MAGEA10

## Higher eukaryotic phosphomevalonate kinase
Genes: PMVK

## Apoptosis regulator, Mcl-1
Genes: MCL1

## HAD-superfamily hydrolase, subfamily IIA
Genes: HDHD5, HDHD2, LHPP, PDXP, PGP

## Orphan nuclear receptor
Genes: NR4A1, NR4A2, NR4A3

